Organism: Mus musculus (genes given as human orthologs)
Source: Harmonizome dataset Allen Brain Atlas Adult Mouse Brain Tissue Gene Expression Profiles
Set type: tissue
Association: gene-tissue associations by differential expression of gene across tissues
Measurement: gene expression by in situ hybridization

High expression (617):
CNTN1, CDYL2, TPH2, CTHRC1, SLC6A4, EVA1C, SLC19A3, DRC11, SNAP47, TIMM17B, HDAC6, RIMKLB, HS6ST2, SHMT2, PCDHAC2, SLC22A3, SBK3, DLL1, TTC12, GAP43, CCT4, GIGYF1, ZW10, LRRC43, KIDINS220,
FTMT, ABAT, PCDHAC1, CCL28, SCRIB, DNAH14, GREM2, SH3GLB2, CLPP, MAN2B2, HCRTR1, MRPL35, FH, TSR2, TAS2R42, HK1, PGRMC2, CD46, AIDA, ESR2, PSMA6, FCHSD1, USP34, TCAF1, GNPDA1,
IER3IP1, RUNX2, GSTO2, CNTNAP3, GCH1, SLC10A4, CAPSL, MYBPH, HSPE1, SPAG16, HPRT1, DDC, C19orf44, SAXO4, RHBDD1, STARD13, COLGALT1, TECR, RTRAF, RPS17, ATG12, MAB21L4, HAUS4, VIT, HCAR2,
ZBTB2, TMEM33, SOD1, P4HTM, TMEM212, PSME1, DTNA, SH2D7, PTOV1, KRTDAP, UBAP2, LRPAP1, FAM149A, MAP3K2, CLCN3, MCEMP1, PCSK7, CLCN5, PRMT2, ABCB10, KCNK7, SLC18A2, RCN2, IRX4, RPL23,
PSME2, EN1, FANCL, TRAPPC11, GPALPP1, BACE1, GPC5, ZNF773, SLC17A8, YARS2, CARMIL3, RBM14, HDAC3, RCAN3, RPS8, HTR1A, ATAD3A, RAB34, MOSPD2, MAOB, PRKCQ, MAGEB5, ARHGAP12, DGKA, PTBP2,
HM13, RACK1, TOMM22, MAEA, TTLL8, AMIGO2, RNF166, C20orf96, PAX5, RGS2, AS3MT, UCN, STON2, ZFC3H1, CXCR4, DLEC1, CACNA1S, MIS18BP1, TAS2R16, LAMP3, FSIP1, AGR3, ERAP1, FGD5, GATAD1,
CHPF2, LSR, GAB2, PSMB2, TMEM114, SCOC, AASDHPPT, BEND7, HSF5, USP9X, KLHL22, LRRC46, CDS2, TMX1, BIRC6, RALYL, DYNLT4, SERGEF, TNS1, CGREF1, CFAP43, MAPK15, CA9, ITPR2, SLC39A7,
LIMS2, NFKBIL1, ISM1, SLC35G2, VWA5B1, RPL8, CFAP44, PMVK, WWP2, OR2B11, CBLN4, IDUA, SPG7, NCAPH2, CUL4B, PON3, FAM184A, LAX1, GANAB, PLEKHG4, KAT2A, MAK, UBA2, CSPP1, FAM8A1,
FRMD4A, TMX3, SPAG6, IFT46, TSPAN6, CRYBA2, DGKQ, TRMT112, AK7, CASP8, UQCRFS1, ANKRD24, SERPINB8, FDFT1, PGAP1, SUSD2, KIF3A, CFAP100, COX7A2L, PCDH11X, COPS6, SNX6, RPS10, WIPI2, AGPAT4,
NMNAT2, FAM193A, CHAT, PHKG2, GMPPA, TTLL9, LRRC36, FBXL13, STX3, HMGN1, WNT5A, SLC17A4, RPS6, MXD1, CCDC78, RAB9B, COL4A2, TRAP1, RAPH1, TULP3, MAPT, SPATA18, TM4SF1, DNAAF3, CDHR4,
PPP1R16A, HYOU1, IQCF1, CRAT, GIP, LRRC41, CASKIN1, MVK, SREBF2, TTC16, ARMC2, NAT8B, GNS, RPL37A, DNAJC12, SLC71A1, GALNT2, ACACA, FAM47A, APEH, MAST1, PSMG1, ELMOD3, SFXN1, SOX15,
CLK3, SNRPD3, ZBBX, AMPD2, RNF34, NBR1, SPATA24, CCER1, GYG1, RABAC1, DUSP22, FBXL9P, EXOC5, CD36, SLC35F3, OPRL1, CUBN, FOXJ1, CSTA, PCM1, GOT1L1, TEKT1, COL25A1, DNAI3, UBXN7,
PTDSS1, FARSB, HSD17B12, SPAG4, CTTN, STK33, METTL27, NDUFA2, PANX1, HPS1, PGM1, GFRA3, SRSF10, ADCY7, CYB5B, SNCB, LHX4, ODAD2, SNX33, SARAF, OGDH, MASTL, CDADC1, B3GNT5, NFE2L1,
AP2A1, RPS26, CERT1, DNAH12, ZNF266, NTN3, NCAM1, CFAP141, NAV1, HTR1B, MCRIP1, GLYR1, VAT1, HSPBAP1, OR52D1, SMIM5, MAP3K8, KCNMB1, CLPS, SCRN1, FEM1B, ZNF799, LCTL, EEF1A1, NCCRP1,
TPST1, GP1BB, POLR2M, CLPTM1, NAP1L5, SPA17, ASCC1, OR8I2, TRAM1L1, BAIAP2L2, ROPN1L, PALM2AKAP2, LIPT1, C10orf53, SQLE, CORIN, SLC35E3, USP7, EXOC4, PAQR6, ASB4, SLC35A5, RPL35, CFAP157, CCT3,
RECQL5, UCK1, ANKRD13D, DCLRE1A, TGFBR2, ZNF639, ACOX1, STX7, ZNF559-ZNF177, RPN2, SRP19, CUL9, SGCB, CALCR, MAP3K19, DPYSL5, RPS19, CTSV, ADH4, ANTKMT, ZDBF2, ZBED5, MPST, RDH10, TPD52,
AMZ1, SLC4A3, PCDHA12, EMP2, SLC6A2, RTP2, IP6K1, PBLD, MAOA, PTPN11, KXD1, MEI1, BLTP1, IL1R1, BBX, CDHR2, PREPL, GABRG2, RNF170, DRC1, POGLUT1, GPI, RIT2, GPR171, HELT,
PCSK6, MRPL54, SC5D, FOXA1, ZSCAN26, SEC23A, GPR63, ATP13A2, USP14, FBXO3, TPGS2, PTCHD4, PANK4, PRKRA, HIGD1A, CCDC180, FAM3C, SLC10A2, DYNLRB2, EEF1E1, VAV2, LMX1B, RAD9A, MEIG1, SMPD1,
GRIA4, CACYBP, LTAP1, PGD, RRM2B, C10orf90, NUBP2, RABEP1, TRAPPC3, VPS26C, ZCCHC12, DUSP26, PPP1R3D, NHSL1, AMN1, DSG2, IFT81, DNAH2, PCDHA13, TARBP2, SWI5, ERO1A, SLC25A27, MEIOB, LMF1,
SLC7A1, SOX9, GRAP, GATA3, SPOPL, SLC71A2, ODAD1, TMEM126B, PFKFB3, ATP6V1G1, BSCL2, BCL9, S100A4, RP9, SLC22A23, GRB10, BSDC1, SPPL2C, CYP51A1, ABCC4, TBCD, CHCHD1, DRG1, HBEGF, RUNX1,
DNAJC6, LHX1, SMIM14, MIA, SRP72, ADIPOQ, UBXN10, PGF, POLR1C, NAE1, RGS9BP, TMEM109, ID4, POU2AF3, MUC6, SEPTIN3, PHF10, SF3B2, CDK10, ANKUB1, S100A10, FOXA2, HYPK, IZUMO1R, TM2D3,
IDH1, TAF9B, AKR1B1, PRRG4, TRAPPC4, MGAT4C, NOP58, KDELR2, COMTD1, PQBP1, FXR1, MICOS10, PTGR2, ACTR10, IGSF8, PRR9, CNTLN, C22orf23, MDM4, CDH22, JMJD4, ENKUR, TMCO1, PTCHD1, PHLPP2,
SLCO3A1, HACD4, ACP6, ZFP2, TTYH3, ZFYVE16, COPS3, FTO, DAP, CHMP2A, EFHC1, CASTOR2, TMEM175, KLHDC2, COL4A1, LRRC18, OTOP1, MTRF1L, NECAP1, TTC29, GAB3, SLC6A15, MSTO1, ITFG1, EIF4EBP3,
IGDCC3, COG4, ZBTB4, NUDT11, SLIT2, ARHGEF11, MAP4K4, OPN3, GLRA2, PCDHGC4, USH2A, CHURC1, CLSTN3, ZNF790, SLC35D2, CHIT1, LRP1, DUS2, CRIP3, TRA2B, POU5F2, AGO2, ADAMTS10, WNT16, PNN,
PSMB4, ALOX15, VASH1, SPINDOC, RRAGB, CTBP2, GPLD1, ASPSCR1, NOP56, FBXL19, COPS5, DKK1, PITHD1, EOGT, GRIP2, ACLY, RPL15

Low expression (431):
F10, PTBP3, GKN1, CDKL3, APOF, FBP1, EBP, CPLANE2, KLF10, TLR6, EIF4EBP2, DAB2, ARID3A, SP6, RBM20, OXGR1, INF2, NUDT13, IL31RA, SFTPA1, USP1, SERPINA10, ALPI, NIPAL1, PLXND1,
ELOVL4, PABPC1, RADX, SDS, SULT1B1, TDRD3, GDPGP1, TCL1A, C8orf33, NOAZFP, COPS7A, ZNF627, PTGES3L, C1QTNF7, YIPF7, GPR152, ABHD16B, MTMR2, CNKSR1, GPHB5, EEFSEC, SLC4A11, EIF2AK1, ART1, NOC2L,
CD96, GDNF, FAF1, TMEM38B, GCC2, TMEM120A, ALOX5AP, FNDC7, SECTM1, SOST, HIP1, LRRC66, LRRC61, SMIM24, ARC, GCAT, NPAS4, HOXB9, RSPH6A, MAP7, ANKAR, STPG3, TSSK2, FTSJ1, CDC20,
SEC14L3, MMP23B, KBTBD11, CLBA1, SYNJ2, DCTPP1, CERS6, HHIPL1, DNASE2B, MZT1, PDZK1, GFM2, ATF7IP2, COXFA4L3, PRKD3, NMI, THAP11, REEP6, ADARB1, CEP95, OR4K1, ORC1, TRIM54, MTX1, TNFSF4,
ASB10, SH3BP1, INSRR, SCGB1A1, IL17RD, CCDC12, GNRHR, YOD1, SPMIP10, PHF21A, CETN1, CSRNP2, CD5, A1CF, GYPC, MYLK4, ZFAND1, MCUR1, FXYD5, SLC9A1, PPP1R3G, ADGRE1, ZNF436, SLC25A45, TRDMT1,
ADAM11, CASP3, RGS7, PLCH2, YIPF4, MPG, ARHGAP30, F2, RALY, MATN2, HEYL, FAM151B, FBXO6, NUDT9, EEPD1, TMEM267, PPP1R26, SELE, PRR5, CCL22, ARHGAP10, CDH19, RGS19, GTSF1L, LIMD2,
ZCCHC24, MFAP2, MEF2D, FGFR1OP2, KCTD15, VCPIP1, ATXN1, ARPP19, IGFBP1, AMBRA1, SLFN12L, INPP5B, ERCC4, GUCA2A, PXK, ELOVL3, TSLIG3A, C1orf198, UBE2W, SMIM3, MYOF, FHL2, KRT36, GPT, MET,
TOR1B, ATXN7L2, VPS37C, HLF, BET1L, DNAJC5G, REEP4, TMEM253, ZSCAN20, SLC41A2, NMRK1, TNPO3, EFNA3, SYPL1, SLC16A10, FANCE, KERA, CEP290, RABGEF1, NANP, ITPRID1, CRISPLD1, NOL11, SIGLECL1, ICAM2,
CLIP4, C11orf24, NUMB, SORBS2, SPDYA, LECT2, LDLRAP1, AOC3, TRMT5, PIGQ, PPP2R2C, DCBLD1, LARP4B, MADD, SULT2B1, SIGLEC10, SOCS6, FZD1, HMG20B, LYRM2, IFRD2, PTGDR2, HDAC9, COX10, ARHGEF25,
FADD, EFTUD2, UGT2A3, POU4F2, POP1, AADAT, NAIF1, ERF, OR13G1, HYAL3, FSCN3, MRGPRX2, WDR76, PRSS23, DEGS2, DEPTOR, IGSF21, LPIN3, CXCL13, MOXD1, CBX2, OC90, FOXD2, DELE1, ATAD2,
CCL21, IGF2BP1, TMEM171, ING4, XRCC6, P2RY12, BAMBI, TIAM2, RIPK1, CWC27, DVL2, HIVEP1, DDI2, SLC35G6, HOXD13, FETUB, DNAAF19, PHKG1, THBS1, RIOK2, SLC25A22, CIZ1, HERC6, TAL2, CTDNEP1,
METAP1D, AOAH, MTA2, HAUS7, SORT1, MATN1, FAM171A2, GET3, RCC1L, ASIC5, LZTS1, CYP4A22, CARHSP1, NAPEPLD, ZWILCH, FBXL20, SMYD1, FYB2, GBGT1, FAM89B, IL1A, CORO1A, WDR62, SPATA19, SSH1,
BTBD6, CSRP3, ITK, FAM81A, ISX, C1orf53, CYP1B1, VNN1, H2BC10, KAT6A, MCL1, CDIN1, TMEM17, OR4D5, MTIF3, POMK, PKHD1, HLA-A, IGF2BP2, RIN2, PTN, TPK1, CDC42EP3, ESRP2, MTERF1,
ARHGAP22, LITAF, MED13, LUM, ITIH2, OR11A1, KCNV1, C2, PFN3, FCMR, TRMT10C, SPACA4, MATN4, THEM5, FBXL18, ARHGAP15, CCDC22, ZGRF1, RUSC1, RTN4RL1, OBSCN, NR6A1, MCEE, PHETA2, SUGT1,
ANPEP, TRIB2, TNFRSF25, C16orf95, F13B, APBB1IP, KRT23, CRYGD, GSG1L, RGR, DPP7, SLC29A3, SPZ1, SYNGR4, CFD, SAMD4B, ACTA2, SERTAD3, HPD, NCAPH, MOGS, CDK19, GPS2, ZBED3, SLC25A30,
CLHC1, C9orf78, NUDT15, ZNF32, NR4A2, REM2, CIMIP6, DACT2, MED26, DNM2, ILF2, RABGAP1L, MDGA2, TMA16, TBX19, SLC23A1, ABCA4, EIF3B, LUC7L, BLM, POLR3C, MRPL36, PIK3R2, GAL3ST1, PHTF2,
SPATA6, HIRA, FLVCR2, CCDC169-SOHLH2, SSC5D, MAIP1, RTKN2, VRK2, ANTXRL, BAIAP2L1, SPATA3, FRZB, B4GALT2, GPX6, TMEM53, TOX3, DNAJB11, FAHD1, SLC51A, PASK, FAM241B, AREL1, IRF2, LENEP, CCDC148,
GOLGA1, MRPS21, SORCS2, CD4, MED13L, KRT28

Gene set: dorsolateral isthmic part of the dorsal raphe nucleus
